# POU4F3 (POU class 4 homeobox 3)

Organism: Homo sapiens
Source: ChEA3, ARCHS4 co-expression library
Content: the 300 genes whose expression follows the factor's most closely across public RNA-seq samples

Co-expressed genes (300):
KCNH6, LHX3, CCER2, PNPLA1, FAM90A4P, POLR3GP2, IFNWP4, DRGX, NKX2-4, SPEM1, OR4C48P, PSORS1C2, LRRC74A, TRIL, DUX4L46, XRCC6P5, FAM90A10, EIF4E1B, OR10AA1P, CLEC4GP1, PSORS1C1, ATOH1, ADRA2B, SKOR1, KRT18P38,
ZNF660, USH2A, PRR20A, PRR20B, PRR20D, PRR20E, USP17L9P, PRR20C, USP17L6P, HSPA2, USP17L11, OR2AQ1P, MTCP1, GPR156, INSM1, USP17L8, LDB1, CLUH, KIF19, FAM90A12, ZNF385A, TUBB4B, GLB1L, DLX4, GFY,
CDKN2C, CDC42BPG, FOXO6, SLC1A7, DUX4L32, STX1A, UGT3A1, EBF2, CRAT, HEPACAM2, KIF26A, DUX4L21, USP17L7, IGHEP1, USP17L15, TMEM238L, MKNK2P1, SMIM35, B4GALNT3, FAM90A24, TLX3, POLR3K, BST1, MYO15A, ADCY1,
PLEKHA6, SYT15, PEG3, HSD17B1, PABPC1P13, POU4F1, MST1L, SERHL2, TCP11X3P, INPPL1, SLC60A2, RNF20, CPQ, SLC6A18, FAM90A17, CLEC18C, COL9A2, USP17L2, RASD2, CLEC18A, IZUMO2, ATP8B2, E2F1, NRIP2, CNIH2,
DACH1, SAPCD2P3, RPL7P22, CAV3, CORO2A, TMEM72, LTO1P1, HSPA12A, CIMIP2A, SCNN1A, USP17L16P, GPRIN1, FRMPD3, AFAP1, GFI1, USP17L14P, DLX3, SOWAHA, ISL1, SLC35D3, SYT9, CARHSP1, PDXP, KIF1A, ERG,
TCERG1L, MNX1, DACT1, OR7E108P, LONRF2, DUSP8P5, TMEM74, SEL1L3, GRIN2C, ATP1A1, NEFH, TAAR9, MED15, KRT20, FRMPD2B, ADRA2C, PAK6, CHST5, SHE, CBFA2T2, UBTF, ARHGEF7, TESC, PITX1, MADCAM1,
NEXMIF, SPSB4, EBPL, SHOX2, MESTP2, TLCD3A, PHC2, KIR2DS5, PHLDB3, CASZ1, SPTBN2, SCIMP, ARHGEF9, CDH24, TUBB, SMC2, IRX2, RPEP5, DLGAP3, IGSF22, RAP1GAP, HES6, HMGN2, KRT9, ARPIN,
TAF3, ZBTB8B, GM2AP1, MYBL2, CABLES2, CDK5R2, NEURL1, RCOR2, CCP110, ELAVL2, FAM90A22, DPYSL5, USP1, GJB6, H1-0, NFKBIA, RNF182, GARS1P1, PIEZO2, RLN3, RXRB, HIGD1AP17, RBFOX1, RUNX3, OR5M5P,
OR5BJ1P, MREG, KRI1, TUBB1P1, SLC35F4, PTMA, JAG2, SYT13, YBX1, NHLH1, USP17L20, STRADBP1, FOSB, PIK3R2, NEURL1B, ACTL6B, RTN4RL2, MANEAL, BCL2L1, BMF, HSBP1, POM121L14P, LRRC59, LMNB1, CTBP2P4,
CLUHP11, ARHGAP42P4, INSRR, AMOTL1, USP17L10, MPPE1P1, SUN3, RHBDL3, SEZ6L, HTATSF1, XKR7, TAMALIN, POMGNT1, BRI3BP, NDST2, SHD, BEST3, AHDC1, THSD7B, PASK, PPM1E, DVL3, MARCKSL1, MST1P2, EFS,
BHLHA15, RAI1, HNRNPA3, MICAL2, OR10AK1P, TPX2, ASB1, BUD23, TUBB8P5, DENND2A, PRKCA, ACER2, PARP1, ALYREF, IGKV1-22, CPLX1, NTN3, HS6ST1, NT5DC2, SYNM, HCAR2, OR3D1P, DCAF11, LRRC37A17P, CDKAL1,
E2F2, CCDC3, CCNE2, LRRC37A5P, DNAJC19P8, ST6GALNAC5, COQ6, EYA4, RARRES2P3, TLL2, CACNG4, TMEM179, WFDC3, PTK7, H1-10, DYNC2I2, CUEDC1, LDLRAP1, MACROH2A2, VWA5B2, CLDN9, PABPC1P6, USP17L17, OXCT2, GTPBP1
